Organism: Drosophila melanogaster
Source: FlyBase phenotype annotations (phenotypic class, or the anatomical structure affected)

Genes whose perturbation gives this phenotype (4):
- LanB2 (Laminin B2): LanB2<d5A1> PMID:21387145; LanB2<knod> PMID:21387145
- lmd (lame duck): lmd<E202> PMID:25000973
- rols (rolling pebbles): rols<XX117> (embryonic stage 16) PMID:25000973
- wb (wing blister): wb<SF25> PMID:21387145

Further genes annotated to more specific terms (2):
pnt Eip75B

Phenotype: embryonic midgut chamber
Chamber of the developing midgut that is a transient subdivision along its length resulting from circumferential constrictions of the embryonic midgut between stages 15 and mid-stage 16.
Identifier: FBbt:00005628
Parent terms: is a gut section; part of fused midgut primordium
Child terms with annotated genes: embryonic midgut chamber 3 (2)
